# PHOSGENE

Organism: Homo sapiens
Source: DSigDB
Evidence: text mining of abstracts

Genes named with it (2):
- MMP9 (matrix metallopeptidase 9): PMID 21941784, 21941784, 21114027, 21114027, 24059951, 24059951
- TM7SF2 (transmembrane 7 superfamily member 2): PMID 22335162, 22335162, 24517841, 24517841, 23614728, 23614728
